Transcription factor: RFX6 (regulatory factor X6)
Species: Homo sapiens
Database: ChEA3 tissue library, osteoblast
Content: genes co-expressed with the factor in samples of this tissue

Co-expressed genes (300):
KRTAP10-2, ZNF877P, SEMG2, MTATP6P9, RP11-716D19.1, IGLVIV-66-1, RP11-633G11.1, FCAMR, CALHM6, RP11-398J16.1, DEFB118, GPR149, C7orf33, HBA1, OR10Q2P, RP11-629B11.4, RP11-690D19.1, OR2T35, RP11-123C21.1, PNLIPRP2, HNRNPA1P3, SERPINA2, RP11-583F24.3, OR2W5, RP3-344J20.3,
NPM1P30, TEX13D, RP11-404F10.5, DRD5, POU2F3, CETN1, SPMAP1, FKBP4P6, RP11-134L4.2, RP11-107P7.6, OR6C64P, RP1-101K10.4, UGT2B27P, OTOP2, OR1D3P, KRT126P, GU182352.1, IGLV6-57, PKP4P1, RP11-427E4.1, OR4A5, OR1E3, RP11-693I21.1, RPL19P18, CICP11,
FAM30B, DEFB105A, TUBB8P4, RP11-759A9.2, OR2AK2, SLC22A10, SIGLEC22P, IGLV2-23, TEX47, SPATA31D3, IL23R, AC004022.8, INSM2, AC009541.1, OR5M13P, GSG1L2, PRSS29P, AC073476.1, RP11-432M8.9, CTD-2396E7.7, LL22NC03-88E1.17, OR4C48P, RP11-321E2.8, RP11-321E2.9, POTEM,
MTCYBP29, PRAP1, SSX2, OR4F15, OR7E145P, TAAR4P, OR7A15P, RAB28P1, AC055733.1, RPA2P2, MTCO2P31, ADAM2, RP11-247I13.6, UBE2WP1, RP11-580P21.1, FRG2IP, OR4C7P, RP11-3K16.1, RP11-639F1.2, RP11-169D4.3, ACTR3BP2, HMX2, MARK2P5, PDYN, BCL9P1,
RP1-190J20.2, KRTAP10-12, CTD-2014B16.1, TMPRSS11E, RP11-158I3.1, OR7E156P, ZNF648, CYP4F44P, RP11-98P2.1, RP11-515C16.1, UGT2B28, GOLGA5P1, RP11-630H24.3, SOX14, MTCO3P20, AC138623.1, BCRP6, DUXAP3, RP11-507F16.1, TRAPPC2P7, TRBV7-7, KRT18P43, RP11-104D21.2, RP11-191L9.5, RP11-488I4.2,
AC009892.2, AC079907.1, AF228730.5, CTB-49A3.1, DHFRP2, FLT1P1, MED13P1, MTND1P17, OR4A21P, RBMY1F, RHAG, RP11-10F11.3, RP11-12N13.2, RP11-368M16.8, RP11-393B14.2, RP11-399L7.3, RP11-424I3.1, RP11-463J7.3, RP11-812E19.13, RPL12P5, RPSAP65, ELOCP12, ELOCP6, VN1R65P, HMGN2P22,
LOC401913, RP11-496B10.1, OSBPL9P4, TRAJ42, OR51A8P, ZNF965P, TRAJ16, HMGN2P31, IGHV1-3, RBMY1J, AC010412.1, AC022405.1, TARM1, RPL23AP36, RPS23P6, AMMECR1LP1, RNF19BPY, GUCA2B, RP11-358D17.1, CTD-2037K23.1, AC006326.3, GSTA9P, RP5-1128N12.2, LGALS7, GCNT1P5,
SNX18P23, RP11-229C3.4, BORCS7-ASMT, RP11-521C20.1, RP11-263C16.2, LGALS4, LUZP6, SATL1, EEF1DP4, FAM24A, FEM1AP3, CKS1BP7, LCE1E, TCEAL5, OR4F17, RPL7P61, RP11-662I13.1, CH17-124M20.1, HNRNPH1P2, MYT1, TRIM60, MLIP, RP1-249H1.3, CTB-70D19.1, CRYBA1,
RP11-218F4.2, CFAP141, PRR23C, PRAMEF33, CTB-25J19.1, ADGRE1, RP13-726E6.2, RP11-508N22.6, REM2, EPS8L3, APOC3, RP11-3L10.3, TEX101, DEFB4B, AC007969.5, WNT10A, RP11-603J24.7, LYZL2, KRTAP4-4, C19orf81, RP11-641C17.4, RP11-210H10__A.1, DSCR4, RP11-613M5.2, OR1I1,
LHX3, RP11-10G12.1, IGKV1D-17, GAPDHP51, LMX1A, ACYP1, CTD-2651C21.3, RAB44, MRPL15P1, IGFL1, UGT1A10, RP11-476I15.6, OLFM3, TRIM43B, CEACAMP9, OR7C2, RP11-549A6.1, RPS23P1, LRAT, U82671.8, RIDA, RPSAP14, KCNJ16, MED30, RP11-270C12.3,
RP5-1107A17.2, AC006335.11, LRRC26, PRYP3, RP11-38C17.1, ZNF101P1, AC138517.5, RP11-134E15.2, TOPAZ1, C22orf31, RPS3AP47, RP5-1055C14.6, SYCE1L, DOCK8-AS1, DNAJC19, S100A2, IL22RA2, CLK3P2, NANOGP1, MEIG1, OTOL1, GNGT2, RP11-33I11.3, AC090498.1, CETN3,
HHATL, AP001052.1, NPAP1P2, IGHD, COA6, SNX18P14, RP11-83J16.1, B3GALT1, KRTAP9-8, RP4-539M6.18, RP1-59B16.1, CHCHD4P4, ARMCX7P, ETF1P3, RP11-1016B18.1, TPRKB, TSGA13, BNIP3P27, SMARCE1P3, KRT18P50, MSMB, NCR1, GNA15, AF013593.1, HMGB1P17
